Gene list: protein serine/threonine kinase activity (GO:0004674)
Species: Caenorhabditis elegans
Database: WormEnrichr library GO Molecular Function AutoRIF
Set type: genes linked to the term through PubMed papers that mention both

Genes (57):
age-1 akt-1 akt-2 ani-1 ani-2 cbs-2 clh-3 daf-1 daf-14 daf-16 daf-18 daf-2 daf-7 daf-8 dlk-1 eak-7 fsn-1 gck-3 glo-4 glr-1 gsp-1 igdb-2 kvs-1 let-23 let-60
lig-4 lin-12 lin-15A lin-15B lin-3 lin-45 mbk-2 mei-1 mkk-4 nmy-2 plk-1 pmk-3 ppm-1.A pptr-1 rheb-1 rpm-1 sax-1 sel-5 sem-5 sli-1 unc-101 unc-103 unc-14 unc-15 unc-22
unc-43 unc-51 unc-6 unc-82 vab-8 wrm-1 xnd-1
